microRNA set: TRPM2
Species: Homo sapiens
Database: miEAA, miRTarBase mature

microRNAs (1):
hsa-miR-423-3p
